Organism: Canis lupus familiaris
Source: Gene Ontology annotations
Aspect: molecular function
Evidence codes: IBA biological aspect of ancestor; IEA electronic annotation; ISS sequence or structural similarity

Genes annotated directly (5):
- ADORA1: enables, IEA; IBA
- ADORA2A: enables, IEA; IBA
- ADORA3: enables, IEA; ISS; IBA
- P2RY12 (purinergic receptor P2Y12): enables, IEA
- ADORA2B: enables, IEA; IBA

GO term: G protein-coupled adenosine receptor activity
Combining with adenosine and transmitting the signal across the membrane by activating an associated G-protein; promotes the exchange of GDP for GTP on the alpha subunit of a heterotrimeric G-protein complex.
Identifier: GO:0001609
Synonyms: adenosine receptor activity, G protein coupled; adenosine receptor activity, G-protein coupled; G protein coupled adenosine receptor activity; G-protein coupled adenosine receptor activity; P1 receptor
Parent terms: is a G protein-coupled receptor activity
